Organism: Homo sapiens
Source: Harmonizome dataset GO Biological Process Annotations 2015
Set type: biological process

Genes (71):
ACSL6, ADIPOQ, AKT1, AKT2, APOBEC1, APRT, C2CD5, CAPN10, CCL2, CPEB1, CPEB2, DENND4C, EGR1, ENPP1, FER, FOXO1, GCK, GFPT1, GHRHR, GHSR, GOT1, GPLD1, GSK3A, HDAC5, HDAC9,
INHBB, INPP5K, INSR, IRS1, IRS2, KAT2B, LPIN1, MYO5A, PAK1, PARP1, PAX6, PCSK9, PDE3B, PDPK1, PIK3R1, PIK3R2, PKLR, PLA2G1B, PPARG, PPAT, PRKCI, PRKDC, RAB10, RAB12, RAB13,
RAB31, RAB8A, RAB8B, RHOQ, SELENOS, SLC25A33, SLC2A4, SLC9A1, SORBS1, SRC, STAR, STAT1, TBC1D4, TRIB3, UBE2B, UCP2, USF1, VAMP2, WDTC1, XBP1, YWHAG

Set: cellular response to insulin stimulus
Any process that results in a change in state or activity of a cell (in terms of movement, secretion, enzyme production, gene expression, etc.) as a result of an insulin stimulus. Insulin is a polypeptide hormone produced by the islets of Langerhans of the pancreas in mammals, and by the homologous organs of other organisms. (Gene Ontology, GO_0032869)
Link: http://amigo.geneontology.org/amigo/term/GO:0032869
